Organism: Homo sapiens
Source: DoRothEA, low-confidence levels D and E
Confidence scale: A (highest, curated) to E (lowest, predicted from motifs or co-expression)

Confidence E, positive mode of regulation (415):
ACAP2, ACBD5, ACVR2A, ADNP, AGO1, AGO4, AKAP11, AKAP9, ALG10B, ANAPC1, ANGEL2, ANKFY1, ANKIB1, ANKRD13A, ANKRD26, ANKRD28, ANKRD50, AP5M1, APAF1, APPL2, AQR, ARID1A, ARID1B, ARID2, ARID4A,
ARID4B, ASXL2, ATAD2B, ATAD5, ATF7IP, ATG14, ATG2B, ATM, ATP7A, AVL9, BAG4, BAZ2B, BICRAL, BIRC6, BLTP3A, BPTF, BRCA2, BRIP1, BROX, BRWD3, BTAF1, BUB3, C17orf75, C21orf91, C4orf46,
CACNB4, CAND1, CASK, CASP2, CASP8, CASP8AP2, CBX5, CCAR1, CD47, CDK12, CDK13, CDKL5, CENPK, CEP120, CEP295, CEP57, CEPT1, CHD2, CHD6, CHD8, CHD9, CIAO1, CKAP2, CLASP2, CMTM1,
CNOT6, CNOT6L, CPOX, CPSF3, CPSF6, CREB1, CSNK1G1, CTDSPL2, CUL4A, CYLD, DCAF17, DCP1A, DDHD1, DDX46, DENND1B, DENND4C, DHX57, DIP2B, DLG1, DMXL1, DNAJB14, DNAJC10, DNAJC24, DOP1A, DPP8,
DTX3L, DYNC1LI2, EDRF1, EIF2AK2, ELK4, ELMOD2, ETV6, EVI5, EXOC1, FAM120C, FAM91A1, FANCD2, FANCI, FANCM, FBXO38, FBXO48, FBXW8, FGD6, FIRRM, FOXJ3, FZD6, G2E3, GIT2, GNPTAB, GORAB,
GP1BA, GSTCD, GTF2I, GTF3C4, HAUS6, HEATR1, HEATR5B, HELZ, HMG20A, HPS3, HSF2, HYCC2, IKZF2, INO80D, INTS2, IPO8, IREB2, KDM3B, KDM4A, KDM5A, KIF20B, KIF2A, KLHDC10, KLHL28, KMT2A,
KMT2C, KNTC1, KPNA5, KRABD5, KRIT1, L2HGDH, LANCL1, LCOR, LCORL, LIN54, LMBRD2, LNPEP, LNX2, LRBA, LRIG2, LTN1, MACO1, MALT1, MAN1A2, MAP3K1, MAP3K2, MAP3K4, MAPK14, MAPK8, MBLAC2,
MBTD1, MCM9, MED13, MED14, MED23, MEF2A, METTL25, METTL8, MGA, MGME1, MIA3, MIB1, MIS18BP1, MMS22L, MPHOSPH9, MPPE1, MRE11, MRPL42, MRTFB, MTBP, MTX3, N4BP1, N4BP2, NAA16, NAA25,
NBPF12, NCOA2, NCOA3, NDC1, NEMF, NEMP1, NF1, NFAT5, NFRKB, NFXL1, NHLRC3, NIN, NPAT, NRIP1, NSD1, NUP107, NUP153, NUP155, NUP160, NUP205, ORC2, PAN3, PARG, PAXIP1, PDIK1L,
PDS5A, PEX1, PGGT1B, PHACTR4, PHC3, PHTF2, PIGB, PIKFYVE, PKN2, PLCL2, PLK4, PMS2, POLH, POLR2B, POMK, PPHLN1, PPIP5K2, PRIM1, PROSER1, PRPF40A, PRPSAP2, PRRC1, PRRC2C, PTAR1, PTPN4,
PUM1, PUS7L, QSER1, RAB3GAP2, RAD17, RAD50, RALGAPB, RASA1, RBAK, RBBP4, RBL1, RBM26, RBM41, RBM43, RC3H2, RCOR3, RELCH, REST, RFX3, RFX5, RIC1, RICTOR, RIF1, RIGI, RMI1,
RNF111, ROBO1, RPAP2, RREB1, RSBN1L, RSF1, SAMTOR, SASS6, SCAF11, SCAI, SCYL3, SEPSECS, SESN3, SFT2D2, SIKE1, SIPA1L1, SKIC3, SKP2, SLC12A6, SLC25A40, SLC25A46, SLC35A3, SLC35D1, SLC39A10, SLC9A5,
SLF1, SLTM, SMARCAD1, SMC2, SMC3, SMC6, SNRNP200, SNX30, SP1, SP100, SP3, SPAST, SPDL1, SPG11, SREK1, SRSF10, SSR1, STK4, STRN, STXBP5, SUV39H2, SUZ12, SYNRG, TAB3, TAF2,
TAOK3, TASOR, TBC1D32, TBC1D4, TBC1D9, TBCEL, TET2, TGFBRAP1, THOC2, TMCC1, TMED8, TMEM120A, TMEM131, TMEM161B, TMEM209, TMPO, TMSB15B, TMTC3, TMX1, TNKS, TNKS2, TNRC6B, TOGARAM1, TOP2B, TOPBP1,
TPP2, TRIM33, TRIM59, TRPM7, TRUB1, TSLIG2, TTC21B, TUBGCP3, TYW5, UBA3, UBP1, UBXN7, UFL1, USF3, USP24, USP28, USP30, USP45, USP48, USP8, VCPIP1, VHL, VPS13A, VPS13B, VPS13C,
VPS36, VWA8, WASHC4, WDFY1, WDHD1, WDR11, WDR26, WDR36, WRN, XIAP, XPO4, XPO7, XRN1, YTHDC2, ZBTB37, ZBTB41, ZBTB44, ZC3HAV1L, ZCCHC4, ZDHHC13, ZFP30, ZFYVE26, ZMYM2, ZMYM4, ZNF100,
ZNF107, ZNF148, ZNF207, ZNF236, ZNF264, ZNF280C, ZNF292, ZNF430, ZNF461, ZNF507, ZNF618, ZNF721, ZNF736, ZNF780A, ZZZ3

Transcription factor: RFX7 (regulatory factor X7)
